# diabetes mellitus, noninsulin-dependent

Organism: Homo sapiens
Source: GenCC gene-disease validity submissions

Genes (11):
- AKT2 (AKT serine/threonine kinase 2): strong (autosomal dominant, Genomics England PanelApp)
- PPP1R3A (protein phosphatase 1 regulatory subunit 3A): limited (unknown, Ambry Genetics)
- ABCC8 (ATP binding cassette subfamily C member 8): strong (autosomal dominant, Genomics England PanelApp)
- RETN (resistin): limited (autosomal dominant, Ambry Genetics)
- GCK (glucokinase): strong (autosomal dominant, Genomics England PanelApp)
- MAPK8IP1 (mitogen-activated protein kinase 8 interacting protein 1): limited (autosomal dominant, Ambry Genetics)
- HNF4A (hepatocyte nuclear factor 4 alpha): strong (autosomal dominant, Genomics England PanelApp)
- KCNJ11 (potassium inwardly rectifying channel subfamily J member 11): strong (autosomal dominant, Genomics England PanelApp)
- PAX4 (paired box 4): limited (unknown, Labcorp Genetics (formerly Invitae)) PMID:29950431 PMID:30528630
- HNF1A (HNF1 homeobox A): strong (autosomal dominant, Genomics England PanelApp)
- HNF1B (HNF1 homeobox B): strong (autosomal dominant, Genomics England PanelApp)

Shown not to apply (3):
- GPD2 (glycerol-3-phosphate dehydrogenase 2): no known disease relationship (autosomal dominant, Labcorp Genetics (formerly Invitae)) PMID:9070847 PMID:11822825
- IGF2BP2 (insulin like growth factor 2 mRNA binding protein 2): no known disease relationship (unknown, Labcorp Genetics (formerly Invitae))
- PPP1R3A : no known disease relationship (unknown, Labcorp Genetics (formerly Invitae)) PMID:12118251 PMID:25363768

Identifier: MONDO:0007455
